Compound: dihydrotachysterol
Species: Homo sapiens
Database: DSigDB
Evidence: PubChem bioassay activity

Targets (2):
- TDP1 (tyrosyl-DNA phosphodiesterase 1): Potency 16.7889 uM
- GMNN (geminin DNA replication inhibitor): Potency 21.136 uM
